TET2 (tet methylcytosine dioxygenase 2)
Homo sapiens, ChEA3 tissue library, osteoblast

Content: genes co-expressed with the factor in samples of this tissue

Co-expressed genes (300):
ZNF644, MED13, ATAD2B, ZMYM4, PHF20L1, MIB1, RO60, TAOK1, TMTC3, ALMS1, CUL5, RIF1, PTAR1, COP1, DENND1B, KDM5A, SKIC3, GAPVD1, MYO9A, RP11-113D6.10, OPA1, TNKS2, TMX2P1, RBM12B, CSNK1G3,
RANBP2, UBE3A, USP34, USP9X, RSPRY1, RLIM, ZNF148, MBNL1, ZBTB41, EPC2, FER, SMARCAD1, ZNF407, UBR1, CEP350, HECTD1, LCOR, ASCC3, ERCC6L2, LTN1, LARP1B, USP24, PDZD8, SMG1, SHPRH,
ATG2B, THUMPD1, ZYG11B, USP45, SEC31A, PDS5A, LINS1, PBRM1, MGA, UBE4A, FRS2, ZNF518A, ARID2, WASHC4, N4BP2, IBTK, SETX, ICE1, BACH1, DICER1, ZBTB10, EXOC5, CLASP2, ZNF587B, ZNF221,
NUFIP2, TRAPPC8, INO80D, XPO4, RICTOR, SBNO1, KMT2C, BTBD7, DMXL2, LRRC58, CHD9, ARFGEF1, RAB3GAP2, AKAP9, ZNF81, BIRC6, ENAH, USP15, MICU3, BRWD1, CRYBG3, HOOK3, ATP11C, ARMCX5, LPP,
KLF12, PRR14L, REST, IQGAP1, ZZZ3, TASOR2, USP47, UFL1, ATF2, NRIP1, STAM2, PARG, HMBOX1, FNDC3B, DDX6, USP38, SEC23A, MAGI3, AFF4, UBR5, PPIP5K2, TRIP12, ATMIN, CCDC6, PUS7L,
ZNF623, ZBTB24, DDI2, ZBED6, ATXN1, DMXL1, HAPSTR1, SLC16A7, MTMR9, PIK3C2A, DGKH, WDR7, TAF2, RAP2A, ANKRD50, TPP2, TDRD3, EPRS1, ARFGEF2, SLC30A9, ZC2HC1A, STAG1, CAND1, MORC3, ZNF776,
TRIM33, BNIP2, PIKFYVE, ZFP30, KDM5B, FRYL, TTC3, RLF, ARL5A, ZSCAN20, MTDH, GAN, CAMSAP1, HEATR5B, SRPK2, DIS3, ATL3, ASH1L, SATB2, ZNF484, ZNF708, ZNF398, FOXP1, LNPEP, NBAS,
LMTK2, MAN1A2, RNF180, CSNK1A1, ANKIB1, DENND4C, MAPK6, SLC12A2, UBR2, ZNF252P, SLC39A9, ARHGAP42, SLC30A7, CLTC, ZNF800, PTPN14, TRIM13, MON2, TENT2, LNX2, ZNF518B, ZXDB, BRD10, PANK3, CDC42SE2,
ZC3H11A, ZKSCAN2, STRN, ASB7, ITCH, DOCK1, MIER3, RPS6KC1, ZXDA, LMBR1, CSDE1, AC092881.1, CHD1, PPP4R1, ATR, TECRL, GPATCH2L, HERC1, ZNF845, LEMD3, SOS2, FOXN2, GRPEL2, CPSF2, RP11-484L7.2,
RAPGEF6, CAMSAP2, TNPO3, DDHD1, ECPAS, ZNF624, JAK2, PPP6R3, FAT1, APPL1, TAS2R20, SACS, SPAG9, PLEKHA8, TMED8, DYRK2, KLHL28, TAS2R14, ZNF236, PYGO1, PTBP3, THADA, CEP85L, ZBTB6, SIKE1,
ZNF813, CASD1, NOTCH2, CDH11, NF1, RELCH, ZNF782, TET1, MID2, ANKRD26, ZNF780B, VPS13D, NSD1, HDLBP, SMAD4, HYCC2, TRAPPC11, CCDC150P1, NTAN1P2, KLHL9, LCA5, IDE, BLTP1, BPTF, OTULIN,
MSL2, ZNF652, GSK3B, AAK1, ZNF507, USF3, SNX13, FAM151B, CAMK2D, ZNF548, BAG5, PCNX1, TULP4, MED13L, KIDINS220, URI1, TRIP11, ZNF805, DNAJC13, ZNF292, MAP3K2, EPC1, GDAP2, SHLD2, ANKRD17
